# oleate hydratase activity

Organism: Aspergillus nidulans FGSC A4
Source: Gene Ontology annotations
Aspect: molecular function
Evidence codes: IEA electronic annotation

Catalysis of the reaction: (R)-10-hydroxystearate = H2O + oleate.

Genes annotated directly (3):
- ANIA_03782 (oleate hydratase): enables, IEA
- ANIA_09297 (oleate hydratase): enables, IEA
- ANIA_10287 (oleate hydratase): enables, IEA

Identifier: GO:0050151
Parent terms: is a hydro-lyase activity
